Organism: Homo sapiens
Source: Enrichr library Jensen COMPARTMENTS
Set type: proteins located in a subcellular compartment
Resource: http://compartments.jensenlab.org/

Genes (17):
- GABRA1 (gamma-aminobutyric acid type A receptor subunit alpha1)
- GABRA2 (gamma-aminobutyric acid type A receptor subunit alpha2)
- GABRA3 (gamma-aminobutyric acid type A receptor subunit alpha3)
- GABRA4 (gamma-aminobutyric acid type A receptor subunit alpha4)
- GABRA5 (gamma-aminobutyric acid type A receptor subunit alpha5)
- GABRA6 (gamma-aminobutyric acid type A receptor subunit alpha6)
- GABRB1 (gamma-aminobutyric acid type A receptor subunit beta1)
- GABRB3 (gamma-aminobutyric acid type A receptor subunit beta3)
- GABRD (gamma-aminobutyric acid type A receptor subunit delta)
- GABRE (gamma-aminobutyric acid type A receptor subunit epsilon)
- GABRG1 (gamma-aminobutyric acid type A receptor subunit gamma1)
- GABRG2 (gamma-aminobutyric acid type A receptor subunit gamma2)
- GABRG3 (gamma-aminobutyric acid type A receptor subunit gamma3)
- GABRQ (gamma-aminobutyric acid type A receptor subunit theta)
- GABRR1 (gamma-aminobutyric acid type A receptor subunit rho1)
- GABRR2 (gamma-aminobutyric acid type A receptor subunit rho2)
- GABRR3 (gamma-aminobutyric acid type A receptor subunit rho3)

Gene list: GABA-A receptor complex
